Organism: Homo sapiens
Source: DISEASES (Jensen lab), knowledge channel; confidence from 1 to 5

Genes annotated directly: confidence 4, AmyCo (12):
- AGRN (agrin)
- APCS (amyloid P component, serum)
- APOE (apolipoprotein E)
- CLU (clusterin)
- CST3 (cystatin C)
- GPC1 (glypican 1)
- HSPG2 (heparan sulfate proteoglycan 2)
- ITM2B (integral membrane protein 2B)
- SDC1 (syndecan 1)
- SDC2 (syndecan 2)
- SDC3 (syndecan 3)
- SERPINA3 (serpin family A member 3)

Term: ITM2B-related cerebral amyloid angiopathy 1
A cerebral amyloid angiopathy characterized by onset in the 4th to 6th decade of life, progressive mental deterioration, spasticity, muscular rigidity but no tremors, spontaneous movements or sensory changes that has material basis in heterozygous mutation in the ITM2B gene on chromosome 13q14.
Identifier: DOID:0070029
Synonyms: ABRI AMYLOIDOSIS; cerebral amyloid angiopathy, British type; familial British dementia; FBD; presenile dementia with spastic ataxia
Parent terms: is a autosomal dominant disease; is a CST3-related cerebral amyloid angiopathy; is a cerebral amyloid angiopathy
